Phenotype: cochlear inner hair cell degeneration
Species: Mus musculus
Database: Mouse Genome Informatics, Mammalian Phenotype annotations of single-gene genotypes
Description: degeneration or loss of the single row of flask-shaped inner hair sensory cells of the organ of Corti
Identifier: MP:0004398
Synonyms: cochlea auditory inner hair cell degeneration; cochlea IHC degeneration
Parent terms: is a cochlear hair cell degeneration; is a abnormal cochlear inner hair cell morphology

Genes whose perturbation gives this phenotype (57):
- Adgrv1 (adhesion G protein-coupled receptor V1): Adgrv1<tm1Pwh>/Adgrv1<tm1Pwh> PMID:16775142
- Apoe (apolipoprotein E): Apoe<tm1Unc>/Apoe<tm1Unc> PMID:16051453
- Atoh1 (atonal bHLH transcription factor 1): Atoh1<trhl>/Atoh1<trhl> PMID:24265785
- Atp2b2 (ATPase, Ca++ transporting, plasma membrane 2): Atp2b2<Obv>/Atp2b2<+> PMID:18974863
- Atp8b1 (ATPase, class I, type 8B, member 1): Atp8b1<tm1Nbf>/Atp8b1<tm1Nbf> PMID:19478059
- Barhl1 (BarH like homeobox 1): Barhl1<tm1Xia>/Barhl1<tm1Xia> PMID:12091321
- Cacna1d (calcium channel, voltage-dependent, L type, alpha 1D subunit): Cacna1d<tm1Jst>/Cacna1d<tm1Jst> PMID:10929716; Cacna1d<tm1Jst>/Cacna1d<tm1Jst> PMID:12684182
- Casp3 (caspase 3): Casp3<tm1Kin>/Casp3<tm1Kin> PMID:11374883; Casp3<tm1Flv>/Casp3<tm1Flv> PMID:11251216
- Cdc14a (CDC14 cell division cycle 14A): Cdc14a<tm1a(EUCOMM)Hmgu>/Cdc14a<tm1b(EUCOMM)Hmgu> PMID:29293958; Cdc14a<tm1b(EUCOMM)Hmgu>/Cdc14a<tm1b(EUCOMM)Hmgu> PMID:29293958; Cdc14a<tm1d(EUCOMM)Hmgu>/Cdc14a<tm1d(EUCOMM)Hmgu> PMID:29293958
- Cdh23 (cadherin related 23 (otocadherin)): Cdh23<12J>/Cdh23<12J> PMID:22326520; Cdh23<ahl>/Cdh23<ahl> PMID:28287619
- Cdkn2d (cyclin dependent kinase inhibitor 2D): Cdkn2d<tm1Maro>/Cdkn2d<tm1Maro> PMID:12717441
- Cldn14 (claudin 14): Cldn14<tm1Tbf>/Cldn14<tm1Tbf> PMID:12913076
- Clic5 (chloride intracellular channel 5): Clic5<jbg>/Clic5<jbg> PMID:17021174
- Elmod3 (ELMO/CED-12 domain containing 3): Elmod3<em1Jili>/Elmod3<em1Jili> PMID:31628468
- Ercc6 (excision repair cross-complementing rodent repair deficiency, complementation group 6): Ercc6<tm1Gvh>/Ercc6<tm1Gvh> PMID:25762674
- Ercc8 (excision repaiross-complementing rodent repair deficiency, complementation group 8): Ercc8<tm1Jhjh>/Ercc8<tm1Jhjh> PMID:25762674
- Espn (espin): Espn<je>/Espn<je> PMID:6871029; Espn<je>/Espn<+> PMID:1636414
- Fzd4 (frizzled class receptor 4): Fzd4<tm1Nat>/Fzd4<tm1Nat> PMID:15035989
- Gabra5 (gamma-aminobutyric acid type A receptor subunit alpha 5): Gabra5<tm1Twr>/Gabra5<tm1Twr> PMID:17021187
- Gabrb2 (gamma-aminobutyric acid type A receptor subunit beta 2): Gabrb2<tm1.1Twr>/Gabrb2<tm1.1Twr> PMID:17021187
- Gabrb3 (GABRB3, gamma-aminobutyric acid type A receptor subunit beta 3): Gabrb3<tm1Geh>/Gabrb3<tm1Geh> PMID:17021187
- Gata3 (GATA binding protein 3): Gata3<tm1Gsv>/Gata3<+> PMID:15207274
- Gfi1 (growth factor independent 1 transcription repressor): Gfi1<tm1Sho>/Gfi1<tm1Sho> PMID:12441305
- Gjb6 (gap junction protein, beta 6): Gjb6<tm1Kwi>/Gjb6<tm1Kwi> PMID:12490528
- Gpx1 (glutathione peroxidase 1): Gpx1<tm1Ysh>/Gpx1<tm1Ysh> PMID:11545230
- Ildr1 (immunoglobulin-like domain containing receptor 1): Ildr1<tm1(KOMP)Wtsi>/Ildr1<tm1(KOMP)Wtsi> PMID:25822906; Ildr1<Gt(D178D03)Wrst>/Ildr1<Gt(D178D03)Wrst> PMID:25217574
- Kcnj10 (potassium inwardly-rectifying channel, subfamily J, member 10): Kcnj10<tm1Lst>/Kcnj10<tm1Lst> PMID:12618319
- Kcnq1 (potassium voltage-gated channel, subfamily Q, member 1): Kcnq1<tm2Kpfe>/Kcnq1<tm2Kpfe> PMID:15498462; Kcnq1<tm1Kpfe>/Kcnq1<tm1Kpfe> PMID:11226272
- Lhfpl5 (lipoma HMGIC fusion partner-like 5): Lhfpl5<hscy>/Lhfpl5<hscy> PMID:15905332
- Marveld2 (MARVEL (membrane-associating) domain containing 2): Marveld2<tm1.1Sria>/Marveld2<tm1.1Sria> PMID:23979167; Marveld2<tm1Sats>/Marveld2<tm1Sats> PMID:26677943
- Msrb3 (methionine sulfoxide reductase B3): Msrb3<tm1Hyk>/Msrb3<tm1Hyk> PMID:24191262
- Myo3a (myosin IIIA): Myo3a<tm1.1Mckg>/Myo3a<tm1.1Mckg> PMID:21165622
- Myo6 (myosin VI): Myo6<Mhdatlc>/Myo6<+> PMID:10900098; Myo6<sv>/Myo6<sv> PMID:7493015; Myo6<rsv>/Myo6<rsv> PMID:20224170
- Ndp (Norrie disease (pseudoglioma) (human)): Ndp<tm1Wbrg>/Y PMID:12040033
- Ocm (oncomodulin): Ocm<tm1.1Ddsi>/Ocm<tm1.1Ddsi> PMID:26843644
- Pcdh15 (protocadherin 15): Pcdh15<av-6J>/Pcdh15<av-6J> PMID:16887306
- Pou4f3 (POU domain, class 4, transcription factor 3): Pou4f3<tm1Xia>/Pou4f3<tm1Xia> PMID:15254021; Pou4f3<ddl>/Pou4f3<ddl> PMID:15254021
- Rest (RE1-silencing transcription factor): Rest<tm1.2Bban>/Rest<+> PMID:29961578
- Scarb2 (scavenger receptor class B, member 2): Scarb2<tm1Psa>/Scarb2<tm1Psa> PMID:12620969
- Slc12a6 (solute carrier family 12, member 6): Slc12a6<tm1Tjj>/Slc12a6<tm1Tjj> PMID:14532115
- Slc19a2 (solute carrier family 19 (thiamine transporter), member 2): Slc19a2<tm1Ejn>/Slc19a2<tm1Ejn> PMID:16642288
- Slc1a3 (solute carrier family 1 (glial high affinity glutamate transporter), member 3): Slc1a3<tm1Kta>/Slc1a3<tm1Kta> PMID:15862894
- Slc26a4 (solute carrier family 26, member 4): Slc26a4<tm1Egr>/Slc26a4<tm1Egr> PMID:11152663; Slc26a4<tm1.1Dontu>/Slc26a4<tm1.1Dontu> PMID:21811566; Slc26a4<loop>/Slc26a4<loop> PMID:24760582
- Slc26a5 (solute carrier family 26, member 5): Slc26a5<tm1Jnz>/Slc26a5<tm1Jnz> PMID:12239568; Slc26a5<tm1Jnz>/Slc26a5<+> PMID:12239568
- Slc4a7 (solute carrier family 4, sodium bicarbonate cotransporter, member 7): Slc4a7<tm1Krtz>/Slc4a7<tm1Krtz> PMID:12808454
- Sod1 (superoxide dismutase 1, soluble): Sod1<tm1Cep>/Sod1<tm1Cep> PMID:10464373; Sod1<tm1Cep>/Sod1<+> PMID:10464373
- Srrm4 (serine/arginine repetitive matrix 4): Srrm4<bv>/Srrm4<bv> PMID:8820880; Srrm4<bv>/Srrm4<bv>
- Synj2 (synaptojanin 2): Synj2<mozart>/Synj2<mozart> PMID:21423608
- Tmc1 (transmembrane channel-like gene family 1): Tmc1<nice>/Tmc1<nice> PMID:22330676; Tmc1<stitch>/Tmc1<stitch> PMID:22330676; Tmc1<baringo>/Tmc1<baringo> PMID:22330676; 1 more
- Tmprss3 (transmembrane protease, serine 3): Tmprss3<m1Ingm>/Tmprss3<m1Ingm> PMID:21454591
- Tmtc4 (transmembrane and tetratricopeptide repeat containing 4): Tmtc4<tm1(KOMP)Vlcg>/Tmtc4<tm1(KOMP)Vlcg> PMID:30188326
- Tomt (transmembrane O-methyltransferase): Tomt<m1Btlr>/Tomt<m1Btlr> PMID:18794526
- Tprn (taperin): Tprn<em1Pghu>/Tprn<em1Pghu> PMID:27693694
- Tub (TUB bipartite transcription factor): Tub<tub>/Tub<tub> PMID:7479945
- Ush1c (USH1 protein network component harmonin): Ush1c<dfcr-2J>/Ush1c<dfcr-2J> PMID:14519688; Ush1c<dfcr>/Ush1c<dfcr> PMID:14519688
- Usp53 (ubiquitin specific peptidase 53): Usp53<mbo>/Usp53<mbo> PMID:26609154
- Whrn (whirlin): Whrn<wi>/Whrn<wi> PMID:12124769
